Organism: Homo sapiens
Source: Harmonizome dataset Pathway Commons Protein-Protein Interactions
Set type: interacting protein
Association: protein-protein associations from low-throughput or high-throughput protein-protein interaction data
Measurement: association by data aggregation

Genes (24):
- ACACA (acetyl-CoA carboxylase alpha)
- BACH1 (BTB domain and CNC homolog 1)
- CSNK1A1 (casein kinase 1 alpha 1)
- CSNK1D (casein kinase 1 delta)
- CSNK1E (casein kinase 1 epsilon)
- DBR1 (debranching RNA lariats 1)
- DYNLL1 (dynein light chain LC8-type 1)
- DYNLL2 (dynein light chain LC8-type 2)
- EPM2AIP1 (EPM2A interacting protein 1)
- HMMR (hyaluronan mediated motility receptor)
- MZT2A (mitotic spindle organizing protein 2A)
- MZT2B (mitotic spindle organizing protein 2B)
- RASAL2 (RAS protein activator like 2)
- SACK1B (scaffolding CK1 anchoring protein B)
- SACK1D (scaffolding CK1 anchoring protein D)
- SACK1G (scaffolding CK1 anchoring protein G)
- SACK1H (scaffolding CK1 anchoring protein H)
- SEC13 (SEC13 homolog, nuclear pore and COPII component)
- SEC16A (SEC16 homolog A, endoplasmic reticulum export factor)
- SEC23B (SEC23 homolog B, COPII component)
- SNX22 (sorting nexin 22)
- SNX24 (sorting nexin 24)
- UNC45A (unc-45 myosin chaperone A)
- USP34 (ubiquitin specific peptidase 34)

Set: ZNF618
zinc finger protein 618.  (NCBI Entrez Gene Database, 114991)
Link: http://www.ncbi.nlm.nih.gov/gene/114991
